Organism: Xenopus tropicalis
Source: Alliance of Genome Resources disease annotations
Evidence codes: IEA electronic annotation

Associated genes (247):
- ace: implicated via orthology, IEA based on Ace (Rno)
- ace2: marker via orthology, IEA based on Ace2 (Rno)
- aco1: marker via orthology, IEA based on Aco1 (Rno)
- acvr2b: implicated via orthology, IEA based on ACVR2B (Hsa)
- adam17: marker via orthology, IEA based on Adam17 (Rno)
- adamts1: marker via orthology, IEA based on Adamts1 (Rno)
- adipoq: implicated via orthology, IEA based on ADIPOQ (Hsa)
- adm: implicated via orthology, IEA based on ADM (Hsa) | marker via orthology, IEA based on Adm (Rno)
- adrb2: marker via orthology, IEA based on Adrb2 (Rno) | implicated via orthology, IEA based on ADRB2 (Hsa), Adrb2 (Rno)
- alad: marker via orthology, IEA based on Alad (Rno)
- alb: marker via orthology, IEA based on ALB (Hsa)
- alox5: implicated via orthology, IEA based on Alox5 (Rno)
- ambp (alpha-1-microglobulin/bikunin precursor): implicated via orthology, IEA based on AMBP (Hsa)
- anxa1: implicated via orthology, IEA based on Anxa1 (Rno)
- anxa1.3: implicated via orthology, IEA based on Anxa1 (Rno)
- anxa5 (annexin A5): implicated via orthology, IEA based on ANXA5 (Hsa)
- apaf1: marker via orthology, IEA based on Apaf1 (Rno)
- apcs.2: implicated via orthology, IEA based on CRP (Hsa) | marker via orthology, IEA based on Crp (Rno)
- apcs.3 (amyloid P component, serum gene 1): marker via orthology, IEA based on Crp (Rno) | implicated via orthology, IEA based on CRP (Hsa)
- apoa1: implicated via orthology, IEA based on APOA1 (Hsa)
- ar: marker via orthology, IEA based on Ar (Rno)
- arg1: marker via orthology, IEA based on Arg1 (Rno)
- arg2: marker via orthology, IEA based on Arg2 (Rno)
- atm: marker via orthology, IEA based on Atm (Rno)
- avpr1a: implicated via orthology, IEA based on Avpr1a (Rno)
- b2m: marker via orthology, IEA based on B2m (Rno)
- bad: marker via orthology, IEA based on Bad (Rno)
- bax: marker via orthology, IEA based on Bax (Rno)
- bcl2: marker via orthology, IEA based on Bcl2 (Rno)
- bcl2l1: marker via orthology, IEA based on Bcl2l1 (Rno)
- becn1: marker via orthology, IEA based on Becn1 (Rno)
- bnip3: marker via orthology, IEA based on Bnip3 (Rno)
- c3: marker via orthology, IEA based on C3 (Rno)
- c5: marker via orthology, IEA based on C5 (Rno) | implicated via orthology, IEA based on C5 (Rno)
- calcb: implicated via orthology, IEA based on Calca (Rno)
- capn1: marker via orthology, IEA based on Capn1 (Rno)
- casp1: marker via orthology, IEA based on Casp12 (Rno) | implicated via orthology, IEA based on Casp1 (Rno)
- casp3.2: marker via orthology, IEA based on Casp3 (Rno)
- casp7: marker via orthology, IEA based on Casp7 (Rno)
- ccl4: marker via orthology, IEA based on CCL3 (Hsa)
- ccn2 (cellular communication network factor 2): marker via orthology, IEA based on Ccn2 (Rno)
- cd40: implicated via orthology, IEA based on Cd40 (Rno)
- cdkn1b: marker via orthology, IEA based on Cdkn1b (Rno)
- cfh: marker via orthology, IEA based on Cfh (Rno) | implicated via orthology, IEA based on CFH (Hsa)
- cfhr5 (complement factor H related 5): marker via orthology, IEA based on Cfh (Rno)
- clu: marker via orthology, IEA based on Clu (Rno)
- crp.1: marker via orthology, IEA based on Crp (Rno) | implicated via orthology, IEA based on CRP (Hsa)
- crp.2: implicated via orthology, IEA based on CRP (Hsa) | marker via orthology, IEA based on Crp (Rno)
- cs: implicated via orthology, IEA based on Cs (Rno)
- ctla4: implicated via orthology, IEA based on CTLA4 (Hsa)
- cyp19a1: implicated via orthology, IEA based on Cyp19a1 (Rno)
- cyp27b1: implicated via orthology, IEA based on Cyp27b1 (Rno)
- daxx: marker via orthology, IEA based on DAXX (Hsa)
- ddit3: marker via orthology, IEA based on Ddit3 (Rno)
- dhfr: marker via orthology, IEA based on Dhfr (Rno)
- ece1: marker via orthology, IEA based on Ece1 (Rno)
- egf: marker via orthology, IEA based on EGF (Hsa), Egf (Rno)
- egfr: marker via orthology, IEA based on Egfr (Rno)
- egln1: marker via orthology, IEA based on Egln1 (Rno)
- egln3: marker via orthology, IEA based on Egln3 (Rno)
- eng: marker via orthology, IEA based on Eng (Rno)
- ep300: marker via orthology, IEA based on Ep300 (Rno)
- epas1: implicated via orthology, IEA based on Epas1 (Rno)
- epo: implicated via orthology, IEA based on EPO (Hsa)
- epx: implicated via orthology, IEA based on MPO (Hsa), Mpo (Rno) | marker via orthology, IEA based on Mpo (Rno)
- f3: marker via orthology, IEA based on F3 (Rno)
- fas: marker via orthology, IEA based on FAS (Hsa), Fas (Rno)
- faslg: marker via orthology, IEA based on Faslg (Rno)
- fcgr1: implicated via orthology, IEA based on FCGR1A (Hsa)
- fcrla: implicated via orthology, IEA based on FCGR1A (Hsa)
- fcrlb: implicated via orthology, IEA based on FCGR1A (Hsa)
- fga: marker via orthology, IEA based on Fga (Rno)
- fgb: marker via orthology, IEA based on Fgb (Rno) | implicated via orthology, IEA based on FGB (Hsa)
- fgfr2: implicated via orthology, IEA based on Fgfr2 (Rno)
- fgg: marker via orthology, IEA based on Fgg (Rno)
- fis1: marker via orthology, IEA based on Fis1 (Rno)
- fn1: marker via orthology, IEA based on Fn1 (Rno)
- g6pd: marker via orthology, IEA based on G6pd (Rno)
- gatm: marker via orthology, IEA based on Gatm (Rno)
- gfer: implicated via orthology, IEA based on GFER (Hsa), Gfer (Rno) | marker via orthology, IEA based on Gfer (Rno)
- glo1: implicated via orthology, IEA based on GLO1 (Hsa), Glo1 (Rno)
- got2: marker via orthology, IEA based on Got2 (Rno)
- gpt: marker via orthology, IEA based on Gpt (Rno)
- gpx3: marker via orthology, IEA based on GPX3 (Hsa), Gpx3 (Rno)
- gpx4: marker via orthology, IEA based on Gpx4 (Rno)
- gsr: marker via orthology, IEA based on Gsr (Rno)
- gstm1: marker via orthology, IEA based on Gstm1 (Rno)
- h2ac16: marker via orthology, IEA based on H2ax (Rno)
- h2ax: marker via orthology, IEA based on H2ax (Rno)
- h2ax.2: marker via orthology, IEA based on H2ax (Rno)
- has1: marker via orthology, IEA based on Has1 (Rno)
- has2 (hyaluronan synthase 2): marker via orthology, IEA based on Has2 (Rno)
- hbegf (heparin-binding EGF-like growth factor): marker via orthology, IEA based on Hbegf (Rno)
- hdac3: marker via orthology, IEA based on Hdac3 (Rno)
- hdac5: marker via orthology, IEA based on Hdac5 (Rno)
- hes1: marker via orthology, IEA based on Hes1 (Rno)
- hgf: implicated via orthology, IEA based on Hgf (Rno)
- hif1a: marker via orthology, IEA based on Hif1a (Rno) | implicated via orthology, IEA based on Hif1a (Rno)
- hmox1: implicated via orthology, IEA based on Hmox1 (Rno)
- hsf1: marker via orthology, IEA based on Hsf1 (Rno)
- hsp90aa1: implicated via orthology, IEA based on Hsp90aa1 (Rno)
- hsp90b1: implicated via orthology, IEA based on Hsp90b1 (Rno)
- hspa5: marker via orthology, IEA based on Hspa5 (Rno)
- hspa8: marker via orthology, IEA based on Hspa8 (Rno)
- hyal1: marker via orthology, IEA based on Hyal1 (Rno)
- hyal2: marker via orthology, IEA based on Hyal2 (Rno)
- igf1r: marker via orthology, IEA based on Igf1r (Rno)
- ikbkb: implicated via orthology, IEA based on Ikbkb (Rno)
- il10: implicated via orthology, IEA based on Il10 (Rno)
- il18: implicated via orthology, IEA based on Il18 (Rno)
- il1b: marker via orthology, IEA based on Il1b (Rno)
- il6: marker via orthology, IEA based on IL6 (Hsa)
- inhbb: marker via orthology, IEA based on Inhbb (Rno)
- itgb2: implicated via orthology, IEA based on Itgb2 (Rno) | marker via orthology, IEA based on ITGB2 (Hsa)
- kcnj11: marker via orthology, IEA based on Kcnj11 (Rno)
- kl (klotho): marker via orthology, IEA based on Kl (Rno)
- lep: implicated via orthology, IEA based on Lep (Rno)
- lgals3: marker via orthology, IEA based on Lgals3 (Rno)
- LOC100485927: implicated via orthology, IEA based on Tlr2 (Rno)
- LOC100487769: marker via orthology, IEA based on Crp (Rno)
- LOC100488536: marker via orthology, IEA based on HAVCR1 (Hsa)
- LOC100489587: marker via orthology, IEA based on Crp (Rno)
- LOC100489659: marker via orthology, IEA based on Crp (Rno)
- LOC100489735: marker via orthology, IEA based on MMP3 (Hsa)
- LOC100489750: marker via orthology, IEA based on Crp (Rno)
- LOC100490385: marker via orthology, IEA based on GSTP1 (Hsa)
- LOC100490516: implicated via orthology, IEA based on FCGR1A (Hsa)
- LOC100490686: implicated via orthology, IEA based on FCGR1A (Hsa)
- LOC100490728: marker via orthology, IEA based on AZGP1 (Hsa)
- LOC100490829: marker via orthology, IEA based on Crp (Rno)
- LOC100491214 (matrix metalloproteinase-18): marker via orthology, IEA based on MMP3 (Hsa)
- LOC100491968: marker via orthology, IEA based on C3 (Rno)
- LOC100492134 (complement C3): marker via orthology, IEA based on C3 (Rno)
- LOC100492966: marker via orthology, IEA based on C3 (Rno)
- LOC100494132 (Fc receptor-like protein 6): implicated via orthology, IEA based on FCGR1A (Hsa)
- LOC100494460: implicated via orthology, IEA based on FCGR1A (Hsa)
- LOC100494645 (C-reactive protein): marker via orthology, IEA based on Crp (Rno)
- LOC100494743: marker via orthology, IEA based on Icam1 (Rno)
- LOC100494903: marker via orthology, IEA based on Icam1 (Rno)
- LOC100495918: marker via orthology, IEA based on NPPB (Hsa)
- LOC100496716: implicated via orthology, IEA based on Il18 (Rno)
- LOC100497496 (coagulation factor XIII B chain): implicated via orthology, IEA based on CFH (Hsa)
- LOC100497613: implicated via orthology, IEA based on FCGR1A (Hsa)
- LOC100497748: implicated via orthology, IEA based on THBD (Hsa), Thbd (Rno)
- LOC100497762: marker via orthology, IEA based on C3 (Rno)
- LOC100497914: marker via orthology, IEA based on C3 (Rno)
- LOC101730495: marker via orthology, IEA based on Crp (Rno)
- LOC101730710: marker via orthology, IEA based on GSTP1 (Hsa)
- LOC101731804: implicated via orthology, IEA based on Mmp7 (Rno)
- LOC101732468: marker via orthology, IEA based on HAVCR1 (Hsa)
- LOC101732815 (Fc receptor-like protein 5): implicated via orthology, IEA based on FCGR1A (Hsa)
- LOC101734099: marker via orthology, IEA based on C3 (Rno)
- LOC105946710: marker via orthology, IEA based on CCL3 (Hsa)
- LOC105946938: marker via orthology, IEA based on Il1b (Rno)
- LOC105948225: implicated via orthology, IEA based on FCGR1A (Hsa)
- LOC108644479: marker via orthology, IEA based on Crp (Rno)
- LOC108644500: marker via orthology, IEA based on Icam1 (Rno)
- LOC108646250: marker via orthology, IEA based on C3 (Rno)
- LOC108648274: implicated via orthology, IEA based on FCGR1A (Hsa)
- LOC116406732 (high affinity immunoglobulin gamma Fc receptor I-like): implicated via orthology, IEA based on FCGR1A (Hsa)
- LOC116406853: implicated via orthology, IEA based on FCGR1A (Hsa)
- LOC116406854 (Fc receptor-like protein 5): implicated via orthology, IEA based on FCGR1A (Hsa)
- LOC116406855 (high affinity immunoglobulin gamma Fc receptor I-like): implicated via orthology, IEA based on FCGR1A (Hsa)
- LOC116406858: implicated via orthology, IEA based on FCGR1A (Hsa)
- LOC116406860: implicated via orthology, IEA based on FCGR1A (Hsa)
- LOC116408605: implicated via orthology, IEA based on Mmp7 (Rno)
- LOC116408897: implicated via orthology, IEA based on Mmp7 (Rno)
- LOC116408899: implicated via orthology, IEA based on Mmp7 (Rno)
- map1lc3a: marker via orthology, IEA based on Map1lc3a (Rno)
- mapk8: implicated via orthology, IEA based on Mapk8 (Rno)
- mc1r: marker via orthology, IEA based on Mc1r (Rno)
- met: marker via orthology, IEA based on Met (Rno)
- mfn1: marker via orthology, IEA based on Mfn1 (Rno)
- MGC108147: marker via orthology, IEA based on Crp (Rno)
- mhc1-uaa: marker via orthology, IEA based on AZGP1 (Hsa)
- mhc1-uba1.2: marker via orthology, IEA based on AZGP1 (Hsa)
- mhc1-uba12: marker via orthology, IEA based on AZGP1 (Hsa)
- mhc1-uba13: marker via orthology, IEA based on AZGP1 (Hsa)
- mhc1-uba13.3: marker via orthology, IEA based on AZGP1 (Hsa)
- mhc1-uba13.4: marker via orthology, IEA based on AZGP1 (Hsa)
- mhc1-uba16 (major histocompatibility complex, class 1, UB alpha chain, subfamily 16, member 1): marker via orthology, IEA based on AZGP1 (Hsa)
- mhc1-uba16.2: marker via orthology, IEA based on AZGP1 (Hsa)
- mhc1-uba16.3: marker via orthology, IEA based on AZGP1 (Hsa)
- mhc1-uba2.2: marker via orthology, IEA based on AZGP1 (Hsa)
- mhc1-uba4: marker via orthology, IEA based on AZGP1 (Hsa)
- mhc1-uba5: marker via orthology, IEA based on AZGP1 (Hsa)
- mhc1-uba6: marker via orthology, IEA based on AZGP1 (Hsa)
- mhc1-uba7.6: marker via orthology, IEA based on AZGP1 (Hsa)
- mhc1-uca: marker via orthology, IEA based on AZGP1 (Hsa)
- mhc1-uda: marker via orthology, IEA based on AZGP1 (Hsa)
- mmp7: implicated via orthology, IEA based on Mmp7 (Rno)
- mpo: implicated via orthology, IEA based on MPO (Hsa), Mpo (Rno) | marker via orthology, IEA based on Mpo (Rno)
- mtor: implicated via orthology, IEA based on Mtor (Rno)
- muc1: implicated via orthology, IEA based on Muc1 (Rno)
- myc: marker via orthology, IEA based on Myc (Rno)
- nes: marker via orthology, IEA based on Nes (Rno)
- nfe2l2: marker via orthology, IEA based on Nfe2l2 (Rno)
- nos1: marker via orthology, IEA based on Nos1 (Rno)
- nos2: marker via orthology, IEA based on Nos2 (Rno)
- nos3: marker via orthology, IEA based on Nos3 (Rno)
- nox1: marker via orthology, IEA based on Nox1 (Rno)
- nppa: implicated via orthology, IEA based on NPPA (Hsa) | marker via orthology, IEA based on Nppa (Rno)
- nqo1: marker via orthology, IEA based on Nqo1 (Rno)
- ogg1: marker via orthology, IEA based on Ogg1 (Rno)
- pax2 (paired box 2): marker via orthology, IEA based on Pax2 (Rno)
- pdgfa: marker via orthology, IEA based on Pdgfa (Rno)
- pdgfb (platelet derived growth factor subunit B): marker via orthology, IEA based on Pdgfb (Rno)
- pdgfra: marker via orthology, IEA based on Pdgfra (Rno)
- pdgfrb: marker via orthology, IEA based on Pdgfrb (Rno)
- pkd2 (polycystin 2, transient receptor potential cation channel): marker via orthology, IEA based on Pkd2 (Rno)
- plat: marker via orthology, IEA based on PLAT (Hsa)
- pparg: marker via orthology, IEA based on PPARG (Hsa) | implicated via orthology, IEA based on Pparg (Rno)
- ppargc1a: implicated via orthology, IEA based on Ppargc1a (Rno)
- prnp (prion protein): implicated via orthology, IEA based on Prnp (Rno)
- proc: implicated via orthology, IEA based on PROC (Hsa)
- prtn3: implicated via orthology, IEA based on Elane (Rno)
- ptafr: implicated via orthology, IEA based on Ptafr (Rno)
- ptgds: marker via orthology, IEA based on LCN2 (Hsa), Lcn2 (Rno)
- ptger4: implicated via orthology, IEA based on Ptger4 (Rno)
- ptgs2: implicated via orthology, IEA based on Ptgs2 (Rno)
- rb1: marker via orthology, IEA based on Rb1 (Rno)
- ren: marker via orthology, IEA based on REN (Hsa)
- rnls: implicated via orthology, IEA based on RNLS (Hsa)
- sell: marker via orthology, IEA based on Sell (Rno)
- serpina1: implicated via orthology, IEA based on SERPINA1 (Hsa)
- serpinc1: marker via orthology, IEA based on SERPINC1 (Hsa) | implicated via orthology, IEA based on Serpinc1 (Rno)
- serpine1: marker via orthology, IEA based on SERPINE1 (Hsa)
- sirt1: marker via orthology, IEA based on Sirt1 (Rno)
- slc22a2: implicated via orthology, IEA based on Slc22a1 (Rno), Slc22a2 (Rno); IEA based on SLC22A2 (Hsa)
- src: marker via orthology, IEA based on Src (Rno)
- svep1l: implicated via orthology, IEA based on CFH (Hsa)
- tbx1: marker via orthology, IEA based on Tbx1 (Rno)
- tgfa: marker via orthology, IEA based on Tgfa (Rno)
- thbd: implicated via orthology, IEA based on THBD (Hsa), Thbd (Rno)
- timd4: marker via orthology, IEA based on HAVCR1 (Hsa)
- tlr2 (toll like receptor 2): implicated via orthology, IEA based on Tlr2 (Rno)
- tnf (tumor necrosis factor): marker via orthology, IEA based on Tnf (Rno)
- tnfrsf1a: marker via orthology, IEA based on TNFRSF1A (Hsa)
- uts2r (urotensin 2 receptor): implicated via orthology, IEA based on Uts2r (Rno)
- vcam1: marker via orthology, IEA based on Vcam1 (Rno)
- vwf: marker via orthology, IEA based on Vwf (Rno)
- wnt4: implicated via orthology, IEA based on Wnt4 (Rno)
- XB5810166 (uncharacterized XB5810166): marker via orthology, IEA based on Crp (Rno)
- XB5857568: implicated via orthology, IEA based on APOA1 (Hsa)
- XB5886928: marker via orthology, IEA based on Crp (Rno)
- XB5960289: implicated via orthology, IEA based on FCGR1A (Hsa)
- xdh: implicated via orthology, IEA based on Xdh (Rno)

Further genes annotated to more specific terms (4):
- ak4 (adenylate kinase 4)
- bmp7 (bone morphogenetic protein 7, gene 1)
- nog (noggin)
- tek (TEK receptor tyrosine kinase)

Disease: acute kidney failure
Abrupt reduction in kidney function. Acute kidney injury encompasses the entire spectrum of the syndrome including acute kidney failure; ACUTE KIDNEY TUBULAR NECROSIS; and other less severe conditions.
Identifier: DOID:3021
Synonyms: acute kidney failures; Acute Kidney Injuries; Acute Kidney Injury; Acute Kidney Insufficiencies; Acute Kidney Insufficiency; Acute Renal Failure
Parent terms: is a kidney failure
Child terms with annotated genes: hepatorenal syndrome (1); acute kidney tubular necrosis (8)
